Organism: Homo sapiens
Source: DIANA-TarBase v9 (part 1 of 3)

Targets supported by Biotin-Microarrays (28):
- DYNC2I1 (dynein 2 intermediate chain 1)
- TP53TG3 (TP53 target 3)
- TP63 (tumor protein p63)
- TRIAP1 (TP53 regulated inhibitor of apoptosis 1)
- TTC23 (tetratricopeptide repeat domain 23)
- TTC39C (tetratricopeptide repeat domain 39C)
- TYW1B (tRNA-yW synthesizing protein 1 homolog B)
- TYW3 (tRNA-yW synthesizing protein 3 homolog)
- UFC1 (ubiquitin-fold modifier conjugating enzyme 1)
- WDSUB1 (WD repeat, sterile alpha motif and U-box domain containing 1)
- WNT7B (Wnt family member 7B)
- YDJC (YdjC chitooligosaccharide deacetylase homolog)
- ZBTB14 (zinc finger and BTB domain containing 14)
- ZBTB24 (zinc finger and BTB domain containing 24)
- ZDHHC8 (zDHHC palmitoyltransferase 8)
- ZKSCAN3 (zinc finger with KRAB and SCAN domains 3)
- ZNF252P (zinc finger protein 252, pseudogene)
- ZNF324 (zinc finger protein 324)
- ZNF395 (zinc finger protein 395)
- ZNF438 (zinc finger protein 438)
- ZNF490 (zinc finger protein 490)
- ZNF525 (zinc finger protein 525)
- ZNF544 (zinc finger protein 544)
- ZNF69 (zinc finger protein 69)
- ZNF696 (zinc finger protein 696)
- ZNF786 (zinc finger protein 786)
- ZNF792 (zinc finger protein 792)
- ZNF813 (zinc finger protein 813)

Targets supported by Biotin-Microarrays, HITS-CLIP (54):
VPS33A, ZNF841, USP24, USP42, ZSCAN32, ZNF680, TRPC1, UCK2, VPS37B, TXNIP, ZBTB46, ZNF791, YIPF6, WDR5, USP6NL, UCHL3, XPO5, TUBGCP5, TRIM27, VPS37C, TRIM24, ZBTB48, ZNF480, ZNF10, ZFHX3,
VTI1B, ZC3H18, DCAF7, TUBB2A, TRERF1, TSR1, ZNF823, ZNF827, YWHAE, ZNF562, TRIM68, TUFT1, ZNRF3, TRIM25, TSC1, ZCCHC3, VEZF1, TXLNA, TRIM52, ZNF606, XIAP, VPS37A, ZNF302, ZNF2, XPO6,
ZDHHC9, ZNF343, USP46, ZDHHC17

Targets supported by Biotin-Microarrays, HITS-CLIP, PAR-CLIP (16):
- ZNF431 (zinc finger protein 431)
- ZNF407 (zinc finger protein 407)
- ZNF652 (zinc finger protein 652)
- ZFP36 (ZFP36 zinc finger CCCH-type)
- ZSWIM6 (zinc finger SWIM-type containing 6)
- ZNF721 (zinc finger protein 721)
- UHMK1 (U2AF homology motif kinase 1)
- ZZEF1 (zinc finger ZZ-type and EF-hand domain containing 1)
- UBE2E2 (ubiquitin conjugating enzyme E2 E2)
- TSC22D1 (TSC22 domain family member 1)
- USP9X (ubiquitin specific peptidase 9 X-linked)
- YAP1 (Yes1 associated transcriptional regulator)
- YARS1 (tyrosyl-tRNA synthetase 1)
- ZBTB34 (zinc finger and BTB domain containing 34)
- USP14 (ubiquitin specific peptidase 14)
- ZCCHC14 (zinc finger CCHC-type containing 14)

Targets supported by Biotin-Microarrays, HITS-CLIP, PAR-CLIP, qCLASH (1):
XRCC5

Targets supported by Biotin-Microarrays, PAR-CLIP (3):
TSKU, ZNF28, ZNF706

Targets supported by Chimeric fragments, HITS-CLIP (2):
- CCT6A (chaperonin containing TCP1 subunit 6A)
- ZFP36L2 (ZFP36 like 2 zinc finger CCCH-type)

Targets supported by HITS-CLIP (7000):
SF3B1, CASC3, ACTN4, VSTM2A, GFOD1, VXN, SMARCAD1, PHB1, MCM2, TBC1D12, ZNF654, CCSER2, PARG, EIF5A2, CALM3, RSRC1, DHX57, SPAST, LFNG, AP2A1, NOS1, ABCE1, SIPA1L1, CS, GREB1,
PPP3CC, KIF20A, NBR1, RIF1, SDHAF2, PTPRO, GIT1, HADHA, SMC6, AVL9, KCTD10, COX7A2, KLF4, GALNT10, GFPT1, REPS1, PRPF8, PRPF39, TBC1D9, TSPYL5, FBXW11, ENSG00000285629, ATP6V0D1, DENR, RTCB,
PHACTR4, ZNF506, FRMD3, NUP88, YAF2, STAB1, SDAD1, GDF11, BCCIP, SSB, PTPRF, CALM1, LRFN4, SGPP1, MEN1, APLP1, AGGF1, SMNDC1, MMUT, DPP8, SPAG1, AMACR, MAPKAP1, WDR43, EHBP1,
SMCR8, ATXN1L, PURG, ACO2, SLIT1, MCM10, VEGFB, LHX1, TRPM7, SOX6, CASP3, SPOCK1, ATF1, RASAL2, SCAMP1, CHD9, HPX, ZNF649, ZNF84, ENSG00000287694, PAK6, FGD4, RPTOR, PSMB4, ARID2,
PTPRZ1, ENSG00000268614, CCNE1, ATP5F1B, CDIN1, FXYD6, TRAM2, PIGZ, RPL13A, PMF1, RGS9, ECH1, CDH20, ARHGAP39, ENSG00000285641, ZSCAN2, ARSA, EHBP1L1, COA5, FSTL5, RNF138, DNAAF11, UNC119, MAGI1, PCDHGC5,
EEF1AKMT2, FAM117A, GDPD1, P3H4, ABHD3, PRKCSH, UVRAG, MMD, MSL3, TRIM36, TBCA, TXLNG, NFIA, SPIRE1, LDHB, DCHS1, GTF3A, NEK10, TOMM22, TUBGCP3, PSMA1, OSBPL11, UBTF, WDR45, GPR158,
SDR42E1, SPR, ALPP, EIF2B1, YBX3, CNTN4, GAA, BMS1, MIER1, ATG4A, SNX7, EIF4A1, PCNX1, ENSG00000281039, CAB39, REEP2, ARB2A, NFIC, PHF20L1, RPS6KA2, ZNF766, GMNN, TXNDC15, ARPP21, EFL1,
SLC71A2, USF1, STEEP1, STXBP4, TM9SF4, RAD23B, DENND4B, MYOZ3, TCP11L1, PCDHA13, IAH1, DAGLA, TIGD7, ENSG00000267699, RAI1, KCNS2, LIG3, FAT1, SERPINH1, RAB2A, PUM2, RANBP6, LPGAT1, CCT2, AARSD1,
ENSG00000267120, TCEAL5, RBBP9, PIP5K1A, STEAP2, YWHAH, MATN2, FZR1, CLPTM1L, DISP2, STK24, EIF2S1, IFT27, TBCEL, TOPBP1, ALAD, SCHIP1, FKBP5, EIF3L, MYT1L, MIGA2, SEC22A, FAM124A, NDUFA8, BCORL1,
SYNPO, F8, BRAF, HLA-DRB5, GMFB, NARS2, FAM117B, RAMP1, CCK, LEO1, GRM4, ADORA3, SLITRK1, ATP6V1F, MDN1, CNOT8, PTOV1, NOP14, FBXW7, MGAT3, NEURL1B, RALY, PKP4, TFAP2C, PHF3,
MARCHF5, H3C2, HECW2, ADD3, MAP2K4, PHYHIP, BCL9L, DLD, RAB36, PIP4P1, ZNF615, IFRD1, LYSMD1, PROM1, AFG1L, ZKSCAN2, SAMD8, EXOC8, RAP2A, ENSG00000254673, KCNA1, MCM3AP, MTUS1, FZD5, LIMS1,
EIF3CL, TMEM127, ECSIT, SRSF12, ICAM5, SGMS2, ENSG00000260170, RECK, COPS7A, MAN2B1, PJA2, RAB11B, CLK2, PEX26, HIRIP3, ATXN7, NIPAL3, CCNJ, RINT1, ETFDH, VPS13C, HIP1, DNAH9, PTP4A1, ARHGEF9,
DOCK3, IKBKB, USP12, EPM2AIP1, UHRF2, CHMP3, ZNF354A, MYH15, PARK7, PFKP, KIAA1549L, PAXIP1, WDR75, DTX1, PPL, ZNF646, GTSE1, SLC24A3, NMT1, MTHFD1L, GXYLT1, GMPR, EPHA7, PRRC1, SF3A1,
ZFPL1, FRY, BID, ARHGAP17, TGFBI, MFAP3L, ANKRD28, ZNF333, TMEM209, TAB3, SLC25A14, CLVS2, GALK2, ARPC5, PEX5L, ATP13A2, DNAJC10, GLRB, REPIN1, SLC8A1, TOX4, TBC1D16, CARF, USP33, PATZ1,
UMPS, TMEM178B, ZNF485, AIRIM, MACROD2, EPG5, WWP1, ENSG00000289695, INTS2, ACKR1, PPP1R13B, CLEC14A, RBM15B, KAT14, KCNIP4, SORCS1, NYNRIN, COL21A1, COASY, ANXA5, POP1, ERAL1, VSTM2L, NDFIP2, TMEM18,
TMPRSS5, KIAA1191, PCNX4, DYNLT2B, ZC3HC1, BLTP3A, HNRNPA1, CSPG4, ARHGEF11, COPS3, PCDHA6, DSCAML1, ASF1A, COX11, TMEM208, TMT1A, PGAP1, TRPM2, CLCN3, USP4, ENTPD7, COL19A1, TAF9B, ADAT1, TPP2,
GFRA1, ZNF133, PTTG1, RPS6KC1, ANKRD26, FERRY3, ASB1, TDP2, INSIG2, RAB28, CHPF, PET117, DGKD, PTP4A3, COL24A1, THNSL1, ZNF318, RHPN2, ZSWIM4, NUCB1, ADNP, TNFSF13B, JHY, ZRANB1, TENT4B,
BAZ2B, SOX11, C14orf132, MCFD2, LRPAP1, ENSG00000258465, DHRS4, ERICH5, UNC5B, SNRPN, MPDZ, KBTBD3, PRR3, PYGB, LPCAT2, STAT1, ANAPC13, SLC7A11, ST3GAL5, CEP57L1, LOC122526780, LMTK2, ENDOD1, SLC25A6, NAV1,
B4GALT6, CCDC88A, CEP120, TBK1, TMEM185B, TRIM63, TXNDC5, OR14I1, AOPEP, SNX29, ELAC2, TSLIG1, CMSS1, ATP5IF1, MTMR6, CDC27, CHMP4B, ZNF592, MED29, SIAE, ATRX, DIPK1A, KLHL24, ENSG00000256861, LZTS1,
KRT10, TTLL5, SULT4A1, RAB35, ANK3, NARF, TBL1X, MORF4L1, ZNF510, ATMIN, ADSL, APOA1, USP54, SPART, VARS1, NUDT16, ACKR3, VHL, PEBP1, ITGB3, CNTNAP2, DBT, GEMIN7, MTMR14, CPD,
LRRC59, CTIF, SNRNP200, MROH1, RANBP1, NUDCD2, GGA3, CPA4, SLC5A3, DFFA, SERPINA5, VARS2, ANKRD17, DESI1, ATIC, LYPLA2, ENSG00000288640, MYOM2, UPF3B, GABRA1, TRIOBP, UGDH, GFM1, CILK1, CA2,
BUD31, HK1, KIF15, SCN8A, ELL2, RAVER2, ADAMTS1, ZNF32, TSPAN5, NIPSNAP1, GNAO1, E2F7, B3GAT1, RSAD1, TTLL1, CKM, DNAJB11, ENSA, PTCD3, ZC3H14, FKBP2, NR6A1, GIGYF1, EEFSEC, ASH2L,
ZC3H7B, IGSF10, UBA2, ING4, MROH7-TTC4, MIEF2, C3orf18, RNF40, MZF1, GTF2H1, ZDBF2, RNF25, SEPTIN10, RABEPK, PRNP, VPS41, C16orf89, TLR2, RCC2, NR2E1, NUDT9, NMNAT1, LOC128031833, SLMAP, RNF180,
MRPL13, LRR1, TMEM192, FUCA2, HDAC6, WASF2, SLC6A1, SLC4A1AP, GEMIN4, RMP64, SHANK2, RFX3, ATP6V1B2, RBSN, SAXO6, NUP153, GMCL1, UNC13C, MOB4, CEP63, MINK1, PAQR6, TUG1, ENSG00000259753, SPEG,
ENSG00000268643, JPH4, PIK3R1, KIF5A, SMARCA4, GLUL, MCM6, PODXL2, KCTD15, ZBED1, HECTD4, RAB21, NFIX, PSMC2, MRFAP1, ID4, AP1M2, GLG1, PI4K2B, RNF144A, PLPBP, ADK, MYEF2, TFDP1, ANP32B,
ENSG00000270149, ASNS, MDM2, FDX1, ARL2-SNX15, BBS5, AAGAB, NECAP1, FASTKD3, MRPL21, FBRSL1, ANO4, INTS14, PTPRB, CENPO, RPL36AL, HERC6, TBC1D8B, TRAPPC2L, CRTAP, MOSPD2, TAFA5, SELENON, SCO2, MADD,
SRP72, GATAD1, FAM13B, SYP, TRAPPC11, SLC7A14, CCDC51, LTN1, TRMT2A, ZCCHC2, GBA1, NECAB1, SUGP1, SYF2, GMPR2, PSMB3, STOML2, CFDP1, SFPQ, CEP290, ARHGEF4, STK16, DNAJC24, ATP1B3, LHFPL4,
LOC122539214, TMEM181, PCDH8, ATP6V1C1, TUBB4B, WIPI2, GABARAP, KCNH8, ATRAID, VTI1A, VDAC1, CAMKK2, PRRC2A, MCRIP1, CUL5, NHLRC3, KCNC2, ATP11C, MCC, EMP2, ENSG00000289720, IPO11, TMOD1, BRIX1, PCYT1A,
ATF4, DAAM1, ENPP5, ZNF583, RANBP2, SIK3, PCDHB5, CFAP96, SLC25A41, NOB1, CA11, PRRC2C, ANKS1A, POU3F3, CRELD1, SUSD4, C8orf58, ATP6AP2, CYFIP2, CYB5R1, TRIM34, ENSG00000269307, MTCL3, GPATCH1, GRSF1,
SPATA33, FLCN, CACNB1, COPS2, PTPN12, ARHGDIA, ONECUT2, AQP1, MYBPC3, C1QB, SLC7A3, TAFA1, EIF4A2, EOGT, BCL9, TLCD4-RWDD3, LRBA, CDH5, H2AC14, UNC45A, S100A8, DNAL1, ZNFX1, ALG2, PHLDA1,
DTL, AMBRA1, ENSG00000255872, RBBP8, RPS5, CCDC169, CD2AP, PIM3, ABCC4, TCERG1L, CAP2, ZNF143, ENSG00000289517, ST6GAL2, PTGR3, STRAP, NRDC, PAGR1, PCDH9, ITGB4, CSDE1, JAK1, ZBTB12, GALNT18, RPGRIP1L,
COL4A5, ZNF43, RAP1GAP2, ZFYVE1, RTF1, ABCC5, PDPR, MAZ, CDK5, TRAPPC14, ZNF800, ZNF365, SRSF1, PRKAR1B, CENPT, ENTREP3, PHC2, LRRC8B, SMG8, ZNF570, TRPC3, COPS4, EPS8, HNRNPUL2-BSCL2, TRNT1,
PPP2R2A, NCBP2, SERINC1, PLD3, XPNPEP1, MKS1, COX5A, ZFTRAF1, FIGNL2, TMEM177, SNX13, ZNF287, EXOSC1, GCAT, CAMK2A, DYNC1I2, OXCT1, RPS2, COBLL1, SSTR2, FZD4, ST3GAL4, PKD1L1, MRPS12, ENY2,
RPS27A, PEX5, ZSCAN22, ATP5MF-PTCD1, ZZZ3, ENSG00000285238, MED14, TNPO3, CACNG3, MAU2, NR2C2AP, ADGRB1, RPH3A, ATOX1, MEX3C, CDON, MVB12B, TM2D2, TPGS2, FUBP1, SCN2A, TMEM263, TADA2B, ZNF423, IPCEF1,
SYT6, ENSG00000260342, MYL6, ABHD10, INTS5, DNAJB1, MYDGF, FOXN3, ECM1, ERBB2, DCAF16, SYTL1, RAE1, STBD1, EPN3, RANBP10, TIE1, NOL8, HMOX2, REEP1, BRPF3, PAN2, WDR77, C4A, DHX29,
TMTC1, TPST1, EFCAB11, STARD13, BCL2L2-PABPN1, CCDC175, CFAP70, PNRC2, PTPRA, PSAP, DEPDC1, ATF7-NPFF, F11R, BLTP3B, CSMD3, DGKE, AAMDC, MAP7D2, NONO, ZNF736, UXT, DEPDC7, FMR1, RHBDL1, RLF,
ERBB4, PLAUR, LRRK2, IARS2, EPC1, GAREM1, SENP5, RRAGA, HNRNPUL2, BCR, APLP2, BECN1, MEF2A, IARS1, SYNGR2, CSGALNACT1, DCAF6, WDR36, B4GALT5, NEK9, ADAM19, OTUD1, MLLT3, CORO1C, TANGO6,
INSR, ZFY, MPHOSPH9, DCN, MSMO1, BTBD9, SEZ6L2, FKBP1A, MTSS2, HDIP1, ENSG00000288914, TICRR, BEX4, POGLUT3, STX1B, ASPN, ENSG00000258677, PDCD10, RPL37, FCHSD1, GLCE, NAT14, C8orf88, LRP1B, IGFBP7,
CFAP221, DECR1, KALRN, FBN1, NEFL, AK3, NRBP1, HNRNPA1L2, KCNJ6, THAP12, TSPAN9, ZNF471, CDH19, ITIH2, USP22, PRPSAP1, DBNDD1, C8orf34, OSBPL10, MAGEC1, CLEC4E, RPA1, BTG2, STRIP2, PFKM,
RABGEF1, SEC14L2, FGF14, SLITRK4, ABCB10, ASMTL, ARHGAP11A-SCG5, SACM1L, NXN, ENSG00000261915, LMAN2L, CRTC2, PLPPR5, IPO9, ZCWPW2, ZNF502, AMIGO2, TFB2M, TRIB2, ZNF662, TYK2, ITGA6, SOX1, HAGH, RBM27-POU4F3,
MIS18BP1, DDX39A, KCNT1, VIPAS39, NPC1, PTPRD, KCNIP1, DCTN3, ZPR1, C1orf198, HYCC2, LRP1, SH3BP5, MCF2L, FGFR1, AFTPH, FASN, POLR3A, TRDN, STARD3NL, SRF, DMTF1, ANKRD46, WNK1, SEC23A,
PRMT7, CYB561, CSRP2, DIRAS2, GARNL3, SEL1L, MCM8, ATXN7L3, CSNK2B, TSPYL2, SFSWAP, SLC2A12, SYDE2, TMEM64, ADH5, ENSG00000254553, MMP16, TMEM132A, MICAL3, HINT3, ZNF729, TIMM17A, ZFX, ETV1, DCK,
CIAO3, CRIM1, ASPHD1, RAB6A, STK25, VWA2, CDH8, PHF20, ARHGAP29, MEGF6, AMER1, ABCG1, TRMT1L, SH3BGRL2, GPALPP1, ZNF17, HES7, STRN4, HNRNPH3, MBLAC2, RSL24D1, G6PD, NXT1, KLHDC3, CRY2,
EHD4, EXOSC8, EPAS1, GAR1, TMEM41B, SLC25A46, DNAJC30, RPS6, SYT4, ENSG00000288674, FJX1, STK32A, ATP6V0B, APMAP, EPB41L2, POLR2J2, KHSRP, RC3H2, LIN7A, MAPK1, PCDH1, ENSG00000267618, SNURF, PKIB, AP4E1,
ANK2, PEF1, RNF26, ZKSCAN8P1, KMT2D, SAP130, ZNF426, CEP68, PLCXD3, ENSG00000288550, PPP1CB, SUPV3L1, DENND4A, SEC14L1, WDR41, DOCK10, ZNF727, TUBA1A, IFT140, EIF4B, TTLL7, ENSG00000285645, PCDHA8, MAFB, SUOX,
CSPP1, MBTPS1, DYNC1LI1, APPL2, ANAPC16, OGA, FOXJ2, POGK, ALDH7A1, MRPL46, VWA8, KBTBD4, SCYL2, MFSD2A, FTSJ3, EIF3B, ARK2N, MON1B, MYORG, RNF146, TALDO1, TMEM156, SF3B4, HSP90AB1, ARF4,
CRACDL, ERN1, HNRNPR, LEMD2, TSPAN7, SEMA6B, MRPL42, CIT, MTIF2, ZNF79, ENSG00000249319, MGAT4B, HDHD2, VCAN, PNRC1, EIF3A, PSMD14, ECHS1, SMARCB1, SOWAHC, ATRIP, CUL1, IFT20, PRTG, SCG3,
SLC25A29, HLCS, CSTF3, KLHL3, H3C11, TMEM14C, SLC17A6, TIGD1, PLA2G12A, LMBRD1, INPPL1, CD59, CUX1, CFAP44, TMED1, SAXO4, CAMK2G, PPARA, EIF4ENIF1, R3HCC1L, C9orf72, DCTN1, IQCB1, TRAPPC12, ST8SIA4,
PQBP1, RPA2, FAT2, TSPAN11, TMEM108, SLC71A1, OPALIN, MAN2A1, GRB10, GCFC2, SEMA5A, UBFD1, DCBLD2, ENSG00000285839, RBBP5, ZNF528, CACNA1B, SHROOM2, RUVBL1, UQCRB, UBE3D, S100A10, EED, MXI1, ANKRD27,
UPF2, LBHD1, PHF1, L2HGDH, PUS7L, LAMB2, TRIM6-TRIM34, PDK3, ENSG00000251569, ENTPD4, PDHB, RUBCN, OBSCN, S100A14, CECR2, OTUD5, DR1, SESN1, H3C6, C1orf216, HMGXB4, MTARC2, ALPK1, PRDM15, GOLGA7,
SGIP1, DENND4C, PPP2R5D, SYT2, SRSF3, UBASH3B, KLC4, PPARG, ZNF770, METTL2B, MPPE1, MARF1, CDKN1C, SLC1A3, MAFG, ZNF148, ACSL3, NOTCH3, GABRR2, COQ7, TADA3, TBC1D22B, WDR3, WDR35, TMED9,
ZNF300, C11orf87, TMCC3, CHGB, ZC3H12C, FOXK1, TMEM63A, PNMA8C, NIM1K, DMXL1, MKI67, YTHDC2, MCPH1, CENPB, PAAF1, AMMECR1L, SDCBP, ARL15, SLC35F3, ZNF594, ARNT2, MAP4K2, GSS, TMEM278, ZFYVE16,
RTRAF, APBA1, SART1, WBP1, U2AF2, CLDN7, ABAT, MAML3, LRP6, ATP1B2, PELP1, SPCS1, ZNF280D, PHF6, KDM8, GON4L, ZNF561, ZNF433, DECR2, TMEM158, ENTPD1, SMARCD2, SV2C, PAK5, GNG3,
ERG, CDK11A, CLIP1, ENSG00000283189, GPD1L, PRKCB, RIMS3, NCALD, RBMS2, FKBP4, PLEKHH1, ZNF576, ETHE1, SYNGAP1, BCLAF3, SETD6, DMAP1, LPAR1, GNAQ, DHX37, ERC2, RPP14, STMN2, SLITRK5, PABPC3,
EFNA5, MAP3K8, SERINC5, VAMP7, SRRM3, PAG1, MYBL1, IP6K2, KDM5B, ZFYVE9, PALLD, RPL23A, SLC25A24, IGF1, POM121, MNT, DOCK7, RAP2C, NPEPPS, CPNE1, ADGRA3, DVL2, ARPC1A, ERLEC1, LEPROTL1,
NUP54, MAN2A2, ROCK1, PTGES3L, ELMOD2, NEDD4L, PSMD8, CELF4, RNF8, KIF21A, PTPN1, LACTB, STAU1, POLR3C, GRIN1, MTHFS, SMOC2, AUTS2, RMP24, KLF5, KDM5A, KCNQ5, CLU, RGS17, GTF2H4,
ENSG00000159239, ZCWPW1, PIK3CB, AIF1L, IREB2, UNC13B, HMGB2, ENSG00000256349, TRIP11, MAP1LC3B, ADGRL2, ENSG00000255330, ZNF221, CTSL, PCCB, CLK1, CDK5RAP3, TAF11, ENSG00000283765, BUB1, IL1RAPL1, PUM1, MRPL14, AFF2, SHANK1,
LARS1, PPP2CB, SNX3, ACTR8, PRDX1, SEC16A, QSOX1, CEBPD, HPCA, PSMB5, ABHD5, COPG2, COMMD10, ST8SIA3, EDA2R, G2E3, MGAT4A, CNOT6L, GIMAP8, SMPD1, STAMBPL1, C4orf50, ETS1, CDC42BPB, LOC114841035,
CBX6, ANKRD12, CRB2, SCN3A, TCF20, PLAAT5, ZNF251, ACTN1, UBQLN2, CEBPZ, ENSG00000281348, MAP1A, ZNF671, IRF4, LRFN3, IGSF1, APBB2, IER2, KCNJ12, ANXA1, RGS12, ANKRD10, KCNV1, ZNF573, JAM3,
ADCY1, RHOV, GABBR1, GRID1, AK1, NOC3L, CIPC, SAMD5, KLHL7, COL4A4, EXOSC10, CRLF3, NAIF1, RHOBTB1, ZNF410, BDP1, DCAF12, DYNC1LI2, ZDHHC23, CAV1, SSR3, NUP93, STX1A, RALGAPA2, KCNK10,
NLGN4Y, PCDH17, PRXL2C, ZNF587, TIMP2, CCDC92, WWC3, PRKACA, DIS3, ATG4C, SDC3, GAS6, AVIL, PABIR2, TTC12, PNMA6F, IGHMBP2, USP51, PLAA, DPYSL5, MAT2A, BAP1, CCDC34, HTT, ZNF710,
ERI3, B4GALNT1, C4BPA, DMAC2L, C7orf25, PNMA2, UBAC2, WBP1L, PARP9, ZNF775, MRPL36, NEK8, USP36, TOM1L2, MCTS1, HLA-E, BTRC, KNTC1, ENSG00000262526, QPRT, B4GALT7, HEATR5A, MLLT10, PLXNB2, NOAZFP,
SFR1, ADPRHL1, ZNF18, MEX3A, MIEN1, GTF3C1, RALGPS1, POLQ, MED12, CHD2, ENSG00000286001, ICA1L, MLH1, USP34, IQSEC1, ACP1, SYTL2, NBN, DCAF13, BTAF1, ABCC9, ATP13A4, WDHD1, RBBP4, ATP8A2,
SPPL2A, AGO2, ITPRIPL2, LMO7, UPP2, TRIP6, LAMA5, TMED2, SUGT1, CHM, OTUD7A, DPY19L1, HEBP2, TAFA2, GPC1, PAFAH1B1, CSGALNACT2, MPG, TSC22D2, TP53, RGS14, PDIA3, RNF208, CTNNB1, SH3TC2,
ZNF254, GNA11, OLIG2, RPP30, ARHGEF40, ADNP2, HS3ST1, FAM168A, BBS7, WDR91, PLCB1, TBC1D2B, GBP2, RFC1, GJB3, CHUK, NEIL3, MNAT1, ROBO1, FYCO1, DEXI, RHOJ, UBE3C, GPR39, GTF2A1,
HYAL2, GPC4, P4HA1, PGM2L1, KIF26B, BRCA1, NANP, METTL22, CD9, ARHGAP18, ANKLE2, CD63, GTF2E2, PELI2, UBL5, AKAP6, CACHD1, STARD10, WBP11, MYCN, TMEM200B, STXBP5L, TMEM178A, FUT8, MFNG,
H6PD, BBS2, PPP6C, ETFB, HSPBP1, DAB2IP, MARCHF8, SALL3, MATR3, XRCC1, RIPK1, RPS10-NUDT3, TPM2, DCPH1, SLC27A1, LYRM7, PEX7, DPP10, CNTFR, COG1, KYAT1, SNCG, SERP1, MELK, ALKBH5,
EPB41L1, SLC7A6, NELFE, ENSG00000284292, ELOVL5, ERO1B, CASKIN1, TTC3, COX7B, TINAGL1, NTRK3, MPND, CDK17, ENO2, ABT1, ASCC1, CLEC17A, ARL14EP, DNAAF9, FBH1, KCNN2, TMX3, ANKRD34C, PSMD10, STK39,
ZNF697, FNBP1L, PSMB7, NDUFB5, VPS39, ACVRL1, TBC1D22A, STAT5B, CEP20, EFNA2, ST8SIA5, CALM2, POU3F4, ENSG00000288721, REST, DPF1, ENSG00000285505, MTF2, CERS4, ANTXR2, NCOA1, RAD52, DPYSL4, FRMPD2, PTPN11,
GJA1, SPG7, LLPH, ENSG00000289685, NEFM, ZFYVE28, EAF1, ABCC8, MACROD1, DNAAF2, CAMK4, EYA3, NPTX2, C22orf39, VWF, CKB, SLC68A1, ENSG00000271741, RORB, CMTM8, HIKESHI, ZFP3, NUAK1, SECISBP2, ARL1,
AMPD2, SDHA, PSME3IP1, MT2A, TMEM144, CETN2, PRRT1, GRIN2B, CTSD, EML5, RBM15, SGTB, SPEN, CZIB, UQCRC1, RAB18, AMOTL2, LASP1NB, ATP2B1, CCNC, SHTN1, SUDS3, CAPZB, ZNF624, KIAA1586,
RICTOR, MAG, FHIP1B, GUCA1C, ESYT2, BKGD, ANKRD40, RASD2, ADCYAP1R1, ADGRV1, TTC4, TMEM163, SETDB2, BSDC1, CNOT9, MRPL9, PCDHGC4, TARDBP, PIP4K2A, MAMLD1, VDAC3, PCSK5, SOD1, ZNF778, EFHD1,
TMEM237, FAHD2B, RHOB, SAE1, FHIP2A, PPP1R16B, CFH, LARP6, KRR1, CNBP, RPN2, ADIPOR1, FARSA, EPHB6, GBP3, AGL, CGGBP1, RPLP0, TM9SF2, MYLK, ATAD5, DNAJC21, CALB2, MYNN, LRP8,
MDM4, TIPARP, SNW1, SLC32A1, JAG1, PYROXD1, ABCC3, RAD17, PHLDB1, KIAA2013, SSR4, ENOPH1, ELMO1, RABEP1, ZNF724, TENM3, AMY2B, PCNX2, XRN2, CENPF, ANK1, ELAVL2, FERMT2, INO80B-WBP1, ATAD2,
CHGA, BRSK2, PTGS2, NBEAL1, TXNDC12, ARL4D, MAP9, SLC23A2, KCNH4, GTPBP8, IRF2BPL, TAMM41, TSEN15, LMBR1L, NTRK2, LMLN, STAT3, RNASE4, CAMSAP1, SRP9, MYOM1, MDH1, AGAP1, TATDN2, SLC22A23,
SRSF10, ITGAE, AP3D1, ALG8, CLASP2, NME1, FBXL20, KIAA1671, OXSR1, LIN9, TAF6, ATG7, HIVEP3, INTS11, SRRM1, ZHX1, RALGAPB, ZNF222, PSME4, SEPTIN4, HFE, PRUNE1, PHB2, RASL11B, PRPF6,
PEDS1-UBE2V1, HTATSF1, NAE1, RCOR3, RBM23, ANP32E, SEMA5B, UNC80, GPR146, LY6G5B, PANK4, COL18A1, FOXC2, CPAP, JADE2, POLR3GL, RPL10A, SEC62, SLC1A1, ANXA2, PKN3, GET4, GABBR2, CRYBG1, IFT22,
ENSG00000124593, USP47, HBP1, RNMT, CAMSAP2, GRM5, CRY1, NPLOC4, MTG2, PIR, AGO3, MRI1, BAK1, PATJ, RNF213, CASK, HCFC2, TMEM276-ZFTRAF1, RBFOX1, FANCI, MCCC1, PLAU, QTMAN, ENSG00000288637, PTPRC,
AZIN2, ZNF595, RPS18, UBL3, PIAS3, UBE4B, GRIA3, KDM1B, KDR, KIDINS220, ZSCAN9, PDK1, HS2ST1, DDX10, MRRF, SLC8A3, PRORP, MAPK14, MED25, PLEKHG3, LGALS3BP, GPR153, XPR1, NHSL3, CCDC68,
BAZ1A, PRIMA1, HS6ST3, NETO2, RRP8, IFT54, MFF, VSIR, H2BC26, KDM5C, PIGV, ENDOV, NUCB2, SNRPD3, PDZD11, ATG3, UNC5A, CLCN4, ACTR1B, CMTM4, ESYT1, ZC3H7A, METAP2, MTDH, USP25,
GRM1, ERC1, RTCA, PIK3R4, LATS1, POLR2H, ZNF136, FDPS, KIAA1755, MLEC, PDLIM1, PVALB, RSBN1, TEK, NEDD4, GULP1, NCAM1, ITGA7, EHMT2, ERCC5, CCPG1, ZNF783, ZNF512, WSB1, ACP2,
RDH11, RBM17, DUSP4, SETD1A, NBEA, KAT2B, LARGE1, RRAGB, LTBP4, DLX5, UTP3, UBE2E1, NAA16, SUGP2, ENC1, OVCA2, ZNF445, CHMP7, LONP1, TASOR, NAA30, NFATC3, LSM3, EPN2, PSMA3,
KLHL26, CDCA8, EIF4EBP2, FOSL2, TRPM6, KIF13A, TGM2, OSTM1, MYH14, CCDC85A, ADAMTS9, RNF24, DNAJC14, NUDT21, MAN1B1, CHST10, NUP50, ATXN2L, DHRS7, EXOC6B, DYM, FHL5, LRRN3, COPG1, MTA3,
PLAT, PTPN9, UQCRHL, CSRNP2, NCKAP5L, ARF6, RWDD1, RNASEH2B, LY75, MTMR2, RIOX1, IDI1, SOCS4, ADCY9, SPPL3, ENSG00000290318, DHX16, ABCA3, RACK1, LTV1, DEK, TVP23B, VPS53, MKNK2, VRK3,
IL33, ETNPPL, PPP5C, MICALL1, ZDHHC12, NID1, MOCOS, TADA2A, PCYT1B, ENSG00000289697, PHC3, CCDC89, ME3, STT3A, TBC1D10A, TXN, ARHGEF6, ABR, RC3H1, TBC1D15, PKN1, FAF1, TLN2, PPP1R3F, CPNE4,
ENSG00000262302, CDKN2D, HTR3B, GPR176, GOSR1, OSBPL8, IL1R2, EML6, CDC50B, SSBP2, CEP97, PREX1, HOXA13, CCND3, LOXL3, UQCR11, MBD4, EHHADH, MPI, GOLM2, ZNF681, EEF1A2, WIPF2, TBCC, MCOLN1,
MLLT6, CLSPN, KLHL18, CTDSPL, NT5DC3, NFATC2, ARL4C, FBXO11, RBM20, MFSD6, FST, CASKIN2, IRX2, DENND1A, HDHD5, ZNF664, KLF7, MCUB, UGGT2, PODN, ALDH6A1, PGS1, GABARAPL2, PRMT9, FMN2,
KRT80, BAG4, SLC1A2, GPR107, ANKRD44, PPP1R12B, LLGL1, NRCAM, MAP3K11, ZNF263, COQ5, NUP133, BTBD1, ENSG00000250264, PTPN5, PAM, GSTCD, IRF3, TMEM131, RAB4A, MN1, TTR, SLC9D1, FARP2, ERCC3,
TTC27, TM6SF1, MAML1, CTBP2, UNK, SCN2B, ENDOG, PCLO, ARHGEF12, NACAD, DPM1, EEF1G, SORL1, SLC39A12, KCNS1, ENSG00000256825, TAP1, BROX, WDR1, CCDC71L, GRM3, NELFCD, FGD6, UNC50, DLAT,
ENTPD5, ALYREF, IRAK4, PPP4R2, TMEM101, PPFIA1, SPAG9, WAC, FXYD7, VTA1, NAP1L3, ENSG00000282218, UBE2W, RPS6KB2, GATA6, HECW1, RBBP6, MYZAP, RPL36A-HNRNPH2, KLHL2, PFDN6, ANKRD1, ABI3, SWT1, RIN3,
ENSG00000285791, BRPF1, DARS1, FANCD2, MAOA, CKS2, ARHGEF1, KMT5B, PPP1R9B, ZNF768, NKIRAS1, CREB3, AQP4, FRA10AC1, EEF1AKMT4, CLPB, SF1, TMEM132B, ITGB1BP1, NEU4, DOK6, PPP2R3A, IKBIP, RELN, PCNT,
STAG1, COL4A1, PCDHB13, TRRAP, ARIH2, RBM38, NGLY1, RNF152, PGR, ABHD12B, ILDR2, MRPS22, TUFM, DCTN4, DSP, FANCL, DPM3, CTPS1, HELZ, ARID3A, PPIB, ELOVL6, ADAMTS4, CD302, HIGD1B,
CLYBL, CEACAM6, CAMLG, DTNA, NT5E, MAPK1IP1L, ZRANB3, CTXN1, ADGRB2, WWC2, SLC30A9, CCNK, SUN1, CYP4V2, GNB2, JAM2, EGFLAM, ST8SIA2, WDR90, MYCBP2, TBC1D30, AP3S2, KCNQ3, TAF5, PDK2,
BMPR2, SSH2, PHKA1, SYNJ1, FNDC10, MBTD1, IMP4, TBC1D1, PCYT2, SEZ6, PNPLA5, ZNF282, ERAP1, BOK, NBAS, YPEL4, ACAT1, MRPL48, GALR1, UBN1, U2SURP, ZC3H6, MTURN, CCDC110, CD47,
PSMD11, TMSB10, KCND3, ACADS, NOTCH4, SSH1, CISD1, PPM1L, GABRB2, SH3GL2, SLC2A1, DCUN1D1, TMEM63B, SMARCC1, FYN, SLC31A1, ZFTA, SIAH2, CBLB, ERP29, P2RY12, SULF2, USP38, LPIN2, PSMB1,
HBB, NLGN1, SHROOM3, PRKAB2, WDR11, C2, GRB2, ATF3, SNX33, CHID1, KDM5D, ECD, DDX47, TENM1, PNPLA3, OAT, DCUN1D2, FBXO7, GLRA2, LTBP1, GPD1, MACO1, SCARB2, RPP25L, MOBP,
NALCN, CLMP, PLEKHO1, KIAA0408, CAPN2, CTNNA1, RHOBTB3, SNX10, PARVB, SAR1A, FABP4, ENSG00000283228, RNF112, ANKRD13A, CD93, PARP8, CUL4B, CCDC174, ACOX1, NEK6, NOSIP, DIRAS1, CDK5R1, MTIF3, F2R,
NT5C1A, SLC20A2, RAD54L2, SLC12A6, GOLM1, RGPD4, WASL, HJURP, FZD3, SLX4IP, LINGO2, ZNF714, EPHX4, UBE2R2, GID4, METAP1, MACF1, TUBA1B, APC2, OIT3, GABRB3, KHK, SYT13, SPARCL1, ZNF655,
PGGT1B, NR4A2, POPDC1, TTC9, TAP2, EIF2AK4, STAU2, MBOAT2, ENSG00000196826, HHEX, DDB1, RERE, BORCS5, HTD2, TMEM150C, WASHC4, MAPKBP1, PACS1, SCAMP4, N4BP2, AP2M1, PKIA, HSD17B11, AGO4, ENSG00000256950,
MEA1, CXADR, RNF10, GREB1L, PGP, GOLGA3, MYB, RASA2, COX6B1, TTC19, CBY2, LAMA1, SMURF2, SLC40A1, TMSB4X, COG3, OSBPL6, NAP1L2, KCNJ4, IGDCC4, WDR47, MESD, ARAP2, RASGRF2, ENSG00000268361,
PAMR1, TNS4, SLC6A17, SEPTIN6, ZBTB33, SAMD4B, UQCRFS1, CMAS, LY75-CD302, FAAP100, ZNF85, STX5, LSM8, MID1IP1, ABLIM2, GGA2, COLGALT2, POLR3D, AHI1, NEMP2, DDHD2, RNPEP, PRUNE2, ENSG00000276418, ISG20

microRNA: hsa-miR-139-5p
